Set: MP_DECREASED_SUBMANDIBULAR_GLAND_SIZE
Species: Mus musculus
Database: MSigDB 2026.2.Mm, Mammalian Phenotype Ontology
Description: reduced size of either of the large major salivary glands situated beneath the mandible
Exact source: MP:0009520

Members (8):
Btbd7, Fgf10, Fgfr2, Mmp14, Nfib, Pax6, Prdm16, Six1
